Phenotype: larval abdominal 1 anterior commissure
Species: Drosophila melanogaster
Database: FlyBase phenotype annotations (phenotypic class, or the anatomical structure affected)
Description: Any larval abdominal anterior commissure (FBbt:00001110) that is part of some larval abdominal 1 neuromere (FBbt:00111033).
Identifier: FBbt:00001111
Parent terms: is a larval abdominal anterior commissure; part of larval abdominal 1 neuromere

Genes whose perturbation gives this phenotype (1):
- pnt (pointed): pnt<Δ18> PMID:8244007; pnt<Δ56> PMID:8244007
